myotube differentiation involved in skeletal muscle regeneration (GO:0014908)
Rattus norvegicus, miEAA, GO Annotations indirect mature

microRNAs (2):
rno-miR-145-5p, rno-miR-31a-5p
